Organism: Homo sapiens
Source: Harmonizome dataset GO Molecular Function Annotations 2023
Set type: molecular function
Association: gene-molecular function associations from curated gene annotations
Measurement: association by literature curation

Genes (8):
- SLC40A1 (solute carrier family 40 member 1)
- SLC11A2 (solute carrier family 11 member 2)
- SLC25A28 (solute carrier family 25 member 28)
- SLC25A37 (solute carrier family 25 member 37)
- MCOLN1 (mucolipin TRP cation channel 1)
- SLC39A14 (solute carrier family 39 member 14)
- TTYH1 (tweety family member 1)
- SLC11A1 (solute carrier family 11 member 1)

Set: iron ion transmembrane transporter activity
Catalysis of the transfer of iron (Fe) ions from one side of a membrane to the other. (Gene Ontology, GO_0005381)
Link: http://amigo.geneontology.org/amigo/term/GO:0005381
